absence seizures
Mus musculus (genes given as human orthologs), Harmonizome dataset MPO Gene-Phenotype Associations

Recurrent absence seizures are generalized seizures and are characterized by a loss of consciousness, thus, are a form of dialeptic seizures. (Human Phenotype Ontology, HP_0002121)

Link: http://www.informatics.jax.org/searches/Phat.cgi?id=MP:0003216
Set type: phenotype
Association: gene-phenotype associations from phenotyping studies of knockout mice
Measurement: association by various assays depending on phenotype

Genes (30):
- SLC10A4 (solute carrier family 10 member 4)
- KCNH3 (potassium voltage-gated channel subfamily H member 3)
- HCN2 (hyperpolarization activated cyclic nucleotide gated potassium and sodium channel 2)
- GABRG2 (gamma-aminobutyric acid type A receptor subunit gamma2)
- ATP1A3 (ATPase Na+/K+ transporting subunit alpha 3)
- LHX6 (LIM homeobox 6)
- TEF (TEF transcription factor, PAR bZIP family member)
- ALDH5A1 (aldehyde dehydrogenase 5 family member A1)
- NHLRC1 (NHL repeat containing E3 ubiquitin protein ligase 1)
- GABRD (gamma-aminobutyric acid type A receptor subunit delta)
- SLC9A1 (solute carrier family 9 member A1)
- ELAVL3 (ELAV like RNA binding protein 3)
- CACNG2 (calcium voltage-gated channel auxiliary subunit gamma 2)
- ARX (aristaless related homeobox)
- C1QA (complement C1q A chain)
- GNAO1 (G protein subunit alpha o1)
- GABRA1 (gamma-aminobutyric acid type A receptor subunit alpha1)
- CACNA2D2 (calcium voltage-gated channel auxiliary subunit alpha2delta 2)
- SCN1A (sodium voltage-gated channel alpha subunit 1)
- CACNA1G (calcium voltage-gated channel subunit alpha1 G)
- SCN8A (sodium voltage-gated channel alpha subunit 8)
- AP3D1 (adaptor related protein complex 3 subunit delta 1)
- LGI1 (leucine rich glioma inactivated 1)
- CELF4 (CUGBP Elav-like family member 4)
- GRIA4 (glutamate ionotropic receptor AMPA type subunit 4)
- GABBR1 (gamma-aminobutyric acid type B receptor subunit 1)
- UBE3A (ubiquitin protein ligase E3A)
- HDAC4 (histone deacetylase 4)
- ADRA2A (adrenoceptor alpha 2A)
- CACNA1A (calcium voltage-gated channel subunit alpha1 A)
